MP_ABNORMAL_RETINA_GANGLION_CELL_MORPHOLOGY
Mus musculus, MSigDB 2026.2.Mm, Mammalian Phenotype Ontology

any structural anomaly of ganglion neurons located in the innermost nuclear layer of the retina of that receive visual information from photoreceptors via various intermediate cells such as bipolar cells, amacrine cells, and horizontal cells; axons from these cells form the optic nerve and connect mainly to the lateral geniculate nucleus (LGN) and to the suprachiasmatic nucleus in the brain

Exact source: MP:0008056

Members (70):
Mettl23, Trim2, Neurod1, Pomgnt1, Rpl24, Hs2st1, Pou4f2, Sh3pxd2b, Slc1a3, Opn4, Lgr4, Opa1, L1cam, Ptf1a, Ncam1, Pxdn, Fasl, Foxn4, Aifm1, Nr1h2, Bmpr1b, Ptpn13, mt-Nd6, Otx2, Igfbp3,
Slc1a1, E2f1, Slc25a46, Adrb2, Sort1, Serpinf1, Hcar1, Bcar3, Ntrk3, Optn, Amigo2, Opa3, Pdcd1, Ngfr, Cerkl, Ppt1, Col4a1, Bcl2, Gdf11, Smoc1, Panx1, Dscam, Cacna1f, Cln3, Pax2,
Dscaml1, Vax2, Grn, Prickle3, Sema6a, Lrp5, Mtnr1a, Ntrk2, Prss56, Asic3, Barhl2, Nr2e1, Sod1, Rorb, Atoh7, Gucy1a1, Plxna4, Ptprf, Pdgfrb, Vsx2
